Organism: Homo sapiens
Source: Enrichr library InterPro Domains 2019
Set type: genes whose proteins contain a domain or belong to a family
Resource: https://www.ebi.ac.uk/interpro/

Genes (9):
SLC12A1, SLC12A5, SLC12A3, SLC12A6, SLC12A8, SLC12A2, SLC12A7, SLC12A4, SLC12A9

Gene list: Amino acid permease/ SLC12A domain
